response to ketone (GO:1901654)
Danio rerio, FishEnrichr library GO Biological Process 2018

Set type: genes annotated to a Gene Ontology biological process

Genes (9):
- hsd3b2 (hydroxy-delta-5-steroid dehydrogenase, 3 beta- and steroid delta-isomerase 2)
- ghrh (growth hormone releasing hormone)
- abhd2a (abhydrolase domain containing 2, acylglycerol lipase a)
- hsd3b1 (hydroxy-delta-5-steroid dehydrogenase, 3 beta- and steroid delta-isomerase 1)
- abhd2b (abhydrolase domain containing 2, acylglycerol lipase b)
- sult2st3 (sulfotransferase family 2, cytosolic sulfotransferase 3)
- pebp1 (phosphatidylethanolamine binding protein 1)
- nr3c1 (nuclear receptor subfamily 3, group C, member 1 (glucocorticoid receptor))
- cyp2k22 (cytochrome P450, family 2, subfamily K, polypeptide 22)
